Transcription factor: ZBTB9 (zinc finger and BTB domain containing 9)
Species: Homo sapiens
Database: ChEA3 tissue library, circulatory
Content: genes co-expressed with the factor in samples of this tissue

Co-expressed genes (300):
ZNRD2, NUDT16L1, CLP1, FN3KRP, ATRIP, TMEM203, PRADC1, ZNF174, CHST10, MAP6D1, EXOSC4, METTL13, NELFA, POP4, RRP12, SCAND1, RAB40C, CFAP45, ZNF232, MRPS26, RAB5IF, CHCHD4, UQCC4, CDK5R1, TMEM11,
IKBKG, SLC35A2, ZFPL1, NTMT1, TEN1, COMMD5, MED29, NELFE, NHERF1, PDXP, TRIM26, SCO2, MPV17L2, DPH2, AAR2, LSM10, FAM32A, WASHC2FP, MSTO1, ZNHIT2, POP7, MBD1, RIC8A, MRPL41, IMP4,
FBXL6, GRWD1, KTI12, H2BC20P, SRSF2, OTUB2, SCAMP3, GFUS, HIC2, NICOL1, EMC8, ITPA, GEMIN7, DYNLT2B, YDJC, BYSL, GAR1, HOXB2, SLC25A22, PSMD3, CCDC157, ZNF707, EFHD2, UQCRFS1, TMEM147,
CNNM4, CCDC137, TMEM208, CFAP298, AUP1, ATP6V0B, RP11-195F19.5, UBE2J2, PITHD1, FMC1-LUC7L2, TOE1, TOR1B, UTP18, ALG1, NDUFAB1, ABCF1, HGH1, NCLN, MESP1, MED26, VARS1, GTF2F1, DNAJC11, MAD2L1BP, MRPS2,
ZGPAT, SDF2L1, GAREM2, PPAN, R3HDM4, MPDU1, SRRT, SGTA, EHD1, ASCC2, PRKCD, GNB2, C19orf47, MRPL4, NUDC, PRELID1, SNRNP25, SUPT5H, AAMP, RP11-96L14.7, DCXR, EID2, CHMP4B, ALG3, ZDHHC18,
CYB561D1, DPM3, LRWD1, THAP4, UBAC1, NOB1, ZNF408, MIS18A, MRPL54, NOXO1, RNF25, PFDN2, TUSC2, MRPL55, TSR2, EOLA2, SERPINB8, SRM, CMTM8, FKBP2, MICOS13, DOHH, PSME3, MAP7D1, NT5M,
SLC61A1, CCDC86, U2AF2, CDC37, LRRC14, RNF126, PARP16, GPKOW, TSPAN17, BCL7B, EPOP, STUB1, MTG1, PPRC1, SNRPC, RP9, TTLL12, WDR18, EMC6, BRPF1, NT5C3B, NFKBIE, DDRGK1, SNAPC4, RHOG,
IZUMO4, IPO4, PIN1, NOL6, NUDT8, ATP13A2, RHBDD2, CDK2AP2, NOC4L, ZNF576, SNAPC2, ARPC1B, MRPL12, SF3B4, HDHD5, DNAJB12, LYSMD2, AKIRIN2, UQCC6, ZNF584, SPHK2, MRPS12, MRPL16, TBCC, ADCK5,
SLC52A2, GPS2, CTU2, ORAI1, MTX1, PPIL2, KLF16, RPS6KA4, FAU, PMPCA, RBM42, RP5-862P8.2, NAIF1, PSMD13, TRAF2, SMYD5, NHP2, GNL1, SAMM50, ATP5IF1, PSMD8, SLC25A44, IRAK1, C8orf33, WNT10B,
PSMB10, CHEK2P2, SLX9, POLR2E, EIF6, RFESD, CCDC124, CXXC1, AKR7A2, CHERP, SURF2, SLBP, POLDIP2, IMPDH1, FXR2, RPUSD2, GLS2, INTS15, KCTD5, TRIP6, PRPF19, ZFYVE27, SF3B5, GCDH, MUL1,
MAP2K3, MYG1, ATP6V0C, FAM86C1P, PSMB6, SNU13, PLK3, ATG4B, NXT1, CH507-9B2.5, PAF1, PYCR3, SIGMAR1, ECE2, ARPC5L, TNFSF9, SUMO3, LCMT1, OVCA2, RPS16, PPP6R1, TOMM6, NAA10, DTD1, SCYL1,
ADPRS, ICAM3, DNTTIP1, LYSET, RUSC1, FZR1, LAMTOR1, RASL10A, CHCHD2, TRBV12-4, SIRT6, SLC39A3, C11orf98, FAM174C, RP11-277P12.6, MRPL9, CIB1, ZSWIM3, PSMA7, MFSD12, SLC35B2, CIAO2B, AKT1S1, CABYR, PET117
